# VACUOLAR MEMBRANE

Organism: Homo sapiens
Source: Enrichr library COMPARTMENTS Curated 2025
Set type: proteins located in a subcellular compartment
Resource: https://compartments.jensenlab.org/Search

Genes (408):
ABCA13, ABCA2, ABCA5, ABCB6, ABCB9, ABCC10, ABCD1, ABCD4, ABHD6, ACP3, AHNAK, ANKFY1, ANPEP, ANXA2, ANXA6, AP1B1, AP1G1, AP1M1, AP1M2, AP1S1, AP1S2, AP1S3, AP2A1, AP2A2, AP2B1,
AP2M1, AP2S1, AP3B1, AP3D1, AP3M1, AP5B1, ARL8A, ARL8B, ARRB1, ATG12, ATG16L1, ATG4B, ATP10B, ATP11A, ATP11B, ATP11C, ATP13A2, ATP6AP1, ATP6AP2, ATP6V0A1, ATP6V0A2, ATP6V0A4, ATP6V0B, ATP6V0C, ATP6V0D1,
ATP6V0D2, ATP6V0E1, ATP6V0E2, ATP6V1A, ATP6V1B1, ATP6V1B2, ATP6V1C1, ATP6V1C2, ATP6V1D, ATP6V1E1, ATP6V1F, ATP6V1G1, ATP6V1G2, ATP6V1G3, ATP6V1H, ATP8A1, ATRAID, ATXN3, AZU1, B2M, B4GALT1, BLOC1S1, BLOC1S2, BORCS5, BORCS6,
BORCS7, BORCS8, BST2, C1D, C3AR1, CD63, CD68, CD74, CDC50A, CDIP1, CEACAM6, CEACAM8, CFTR, CHMP1A, CHMP1B, CHMP2A, CHMP2B, CHMP4B, CHMP4C, CHMP5, CHMP6, CHMP7, CKAP4, CLCN3, CLCN4,
CLCN5, CLCN6, CLCN7, CLN3, CLN5, CLTA, CLTC, CMTM6, COL6A1, CP, CPNE1, CPNE3, CSF3R, CTNS, CTSD, CYB561, CYB561A3, CYBRD1, DAB2, DAGLB, DDOST, DEPDC5, DEPTOR, DNAJC13, DNAJC5,
DPP4, ECE1, EEF1A1, EEF1A2, EGF, ENPEP, ENPP1, ENTPD4, FCMR, FFAR4, FLCN, FLOT1, FNIP1, FPR1, GAA, GABARAP, GABARAPL1, GABARAPL2, GBA1, GDAP2, GLIPR1, GNA11, GNAI1, GNAI3, GNAQ,
GNB1, GNB2, GNB4, GOPC, GPLD1, GPR137, GPR137B, GPR137C, GPR143, GPR155, GRN, HGSNAT, HLA-DMA, HLA-DMB, HLA-DOA, HLA-DOB, HLA-DPA1, HLA-DQA1, HLA-DQA2, HLA-DQB2, HLA-DRA, HLA-DRB1, HLA-DRB3, HLA-DRB5, HLA-F,
HPS4, HPS6, HPSE, HSPA8, IFITM1, IFITM2, IFITM3, IRAG2, IRGM, ITFG2, ITM2C, JMY, KCNK6, KPTN, KXD1, LAMP1, LAMP2, LAMP3, LAMP5, LAMTOR1, LAMTOR2, LAMTOR3, LAMTOR4, LAMTOR5, LAPTM4A,
LAPTM4B, LAPTM5, LDLR, LITAF, LITAFD, LMBRD1, LNPEP, LPCAT1, LRP2, LRRC8A, LRRC8E, LYN, M6PR, MAGT1, MANBA, MAP1LC3A, MAP1LC3B, MAP1LC3B2, MAP1LC3C, MARCHF1, MCOLN1, MCOLN3, MEAK7, MFSD1, MFSD12,
MFSD8, MGST1, MINAR2, MIOS, MITF, MPEG1, MTOR, MYL11, MYO6, MYO7A, NAPG, NCSTN, NDUFC2, NEU3, NFAM1, NKG7, NPC1, NPRL2, NPRL3, NSF, OCA2, OCLN, OSTM1, P2RX4, PCSK9,
PGAP6, PI4K2A, PIGR, PIP4P1, PIP4P2, PLA2G4E, PLEKHF1, PLEKHM2, PPT1, PRCP, PRICKLE1, PRKCSH, PRKD1, PRMT1, PSEN1, RAB14, RAB2A, RAB37, RAB3D, RAB44, RAB5C, RAB7A, RAP1B, RDH14, RHEB,
RMC1, RNASEK, RNF103-CHMP3, RNF13, RNF152, RNF167, RNF183, RPTOR, RRAGA, RRAGB, RRAGC, RUBCNL, SAR1A, SAR1B, SCARB1, SCARB2, SEC13, SEH1L, SESN2, SFTPA2, SH3GLB1, SIDT2, SLC11A1, SLC11A2, SLC12A4,
SLC15A3, SLC15A4, SLC17A5, SLC17A9, SLC26A11, SLC29A3, SLC2A6, SLC2A8, SLC30A2, SLC31A2, SLC35F6, SLC36A1, SLC36A2, SLC36A3, SLC36A4, SLC37A3, SLC38A7, SLC38A9, SLC39A14, SLC39A8, SLC44A2, SLC46A3, SLC48A1, SLC49A4, SLC66A1,
SLC7A14, SLCO4C1, SNAP29, SNAPIN, SPAAR, SPAG9, SPG11, SPHK2, SPNS1, SPPL2A, SPPL2B, SPPL2C, STARD3, STARD3NL, STK11IP, STOM, STX17, STX7, SURF4, SYNGR1, SZT2, TBC1D7, TCIRG1, TECPR1, TEX264,
TFE3, TFEB, TLR3, TLR7, TLR8, TLR9, TM4SF5, TM6SF1, TMBIM1, TMEM106B, TMEM150C, TMEM165, TMEM175, TMEM179B, TMEM192, TMEM63A, TMEM79, TMEM9, TMEM9B, TOM1, TPCN1, TPCN2, TRIM23, TRPM2, TSC1,
TSC2, UBA52, UBXN6, ULK1, UVRAG, VAC14, VAMP7, VAMP8, VAPA, VASN, VLDLR, VMA12, VMA22, VMP1, VNN1, VPS11, VPS13A, VPS16, VPS18, VPS33A, VPS35, VPS39, VPS41, VPS4A, VTI1B,
WDFY3, WDR11, WDR24, WDR41, WDR59, WDR81, WIPI1, ZFYVE26
